Gene list: Sodium/solute symporter, conserved site
Species: Homo sapiens
Database: Harmonizome dataset InterPro Predicted Protein Domain Annotations
Link: https://www.ebi.ac.uk/interpro/entry/IPR018212
Set type: protein domain
Association: protein-protein domain associations by sequence similarity to domain signatures
Measurement: association by computational motif search

Genes (7):
SLC5A10, SLC5A6, SLC5A5, SLC5A9, SLC5A1, SLC5A4, SLC5A2
